# adenosine kinase activity

Organism: Xenopus tropicalis
Source: Gene Ontology annotations
Aspect: molecular function
Evidence codes: IBA biological aspect of ancestor; IEA electronic annotation

Catalysis of the reaction: ATP + adenosine = ADP + AMP.

Genes annotated directly (2):
- vcl (vinculin): enables, IBA
- adk (adenosine kinase): enables, IEA

Identifier: GO:0004001
Synonyms: adenosine 5-phosphotransferase activity
Parent terms: is a nucleoside kinase activity
